Organism: Danio rerio
Source: ZFIN single-gene phenotypes, by affected structure or process
Aspect: biological process

Genes whose perturbation gives this phenotype (7):
- slc2a13b (solute carrier family 2 member 13b): (disrupted) WT + MO1-slc2a13b ZDB-PUB-101209-8
- vdra (vitamin D receptor a): (decreased process quality) AB + MO1-vdra ZDB-PUB-121012-17
- slc2a1b (solute carrier family 2 member 1b): (disrupted) WT + MO1-slc2a1b ZDB-PUB-101209-8
- pth1a (parathyroid hormone 1a): (decreased rate) WT + MO2-pth1a ZDB-PUB-150415-2
- stc1l (stanniocalcin 1, like): (increased rate) WT + MO1-stc1l ZDB-PUB-081218-17
- fgf23 (fibroblast growth factor 23): (increased occurrence) AB + MO2-fgf23 ZDB-PUB-170323-18
- nr3c1 (nuclear receptor subfamily 3, group C, member 1 (glucocorticoid receptor)): (process quality) WT + MO2-nr3c1 ZDB-PUB-110907-25; (disrupted) WT + MO2-nr3c1 ZDB-PUB-131218-2

Phenotype: calcium ion import
The directed movement of calcium ions into a cell or organelle.
Identifier: GO:0070509
Synonyms: calcium ion uptake
Parent terms: is a calcium ion transport
